# extracellular matrix structural constituent conferring compression resistance (GO:0030021)

Organism: Mus musculus
Source: miEAA, GO Annotations indirect mature

microRNAs (29):
- mmu-miR-1192
- mmu-miR-129-5p
- mmu-miR-136-5p
- mmu-miR-143-3p
- mmu-miR-149-5p
- mmu-miR-185-5p
- mmu-miR-203-5p
- mmu-miR-26a-5p
- mmu-miR-3071-5p
- mmu-miR-3079-5p
- mmu-miR-3080-3p
- mmu-miR-340-5p
- mmu-miR-342-3p
- mmu-miR-377-3p
- mmu-miR-3970
- mmu-miR-434-3p
- mmu-miR-450b-5p
- mmu-miR-466f-3p
- mmu-miR-466m-3p
- mmu-miR-466o-3p
- mmu-miR-466q
- mmu-miR-467f
- mmu-miR-495-3p
- mmu-miR-669c-3p
- mmu-miR-680
- mmu-miR-690
- mmu-miR-692
- mmu-miR-698-3p
- mmu-miR-9-5p
